Disease: morbid obesity
Species: Drosophila melanogaster
Database: Alliance of Genome Resources disease annotations
Description: The condition of weighing two, three, or more times the ideal weight, so called because it is associated with many serious and life-threatening disorders. In the BODY MASS INDEX, morbid obesity is defined as having a BMI greater than 40.0 kg/m2.
Identifier: DOID:11981
Synonyms: morbid obesities; severe obesities; severe obesity
Parent terms: is a obesity
Child terms with annotated genes: congenital leptin deficiency (2)
Evidence codes: IEA electronic annotation

Associated genes (24):
- AcCoAS (Acetyl Coenzyme A synthase): marker via orthology, IEA based on ACSS2 (Hsa)
- BBS4 (Bardet-Biedl syndrome 4): implicated via orthology, IEA based on BBS4 (Hsa)
- CG10345 (uncharacterized protein): marker via orthology, IEA based on SCARB1 (Hsa)
- CG11964 (uncharacterized protein): implicated via orthology, IEA based on CTNNBL1 (Hsa)
- CG2736 (uncharacterized protein): marker via orthology, IEA based on SCARB1 (Hsa)
- CG31741 (uncharacterized protein): marker via orthology, IEA based on SCARB1 (Hsa)
- CG3829 (uncharacterized protein): marker via orthology, IEA based on SCARB1 (Hsa)
- CG7227 (uncharacterized protein): marker via orthology, IEA based on SCARB1 (Hsa)
- crq (croquemort): marker via orthology, IEA based on SCARB1 (Hsa)
- Cyp303a1 (Cytochrome P450 303a1): marker via orthology, IEA based on CYP2E1 (Hsa)
- dsb (debris buster): marker via orthology, IEA based on SCARB1 (Hsa)
- emp (epithelial membrane protein): marker via orthology, IEA based on SCARB1 (Hsa)
- Hmgcr (HMG Coenzyme A reductase): marker via orthology, IEA based on HMGCR (Hsa)
- Lpin (Lipin): marker via orthology, IEA based on LPIN1 (Hsa)
- LpR1 (Lipophorin receptor 1): marker via orthology, IEA based on VLDLR (Hsa)
- LpR2 (Lipophorin receptor 2): marker via orthology, IEA based on VLDLR (Hsa)
- ninaD (neither inactivation nor afterpotential D): marker via orthology, IEA based on SCARB1 (Hsa)
- pes (peste): marker via orthology, IEA based on SCARB1 (Hsa)
- phtm (phantom): marker via orthology, IEA based on CYP2E1 (Hsa)
- santa-maria (scavenger receptor acting in neural tissue and majority of rhodopsin is absent): marker via orthology, IEA based on SCARB1 (Hsa)
- sima (similar): marker via orthology, IEA based on HIF1A (Hsa)
- Snmp1 (Sensory neuron membrane protein 1): marker via orthology, IEA based on SCARB1 (Hsa)
- sNPF-R (short neuropeptide F receptor): implicated via orthology, IEA based on NPY2R (Hsa)
- srl (spargel): marker via orthology, IEA based on PPARGC1A (Hsa)

Further genes annotated to more specific terms (2):
upd2, upd1
